Organism: Caenorhabditis elegans
Source: WormEnrichr library GO Biological Process GeneRIF Predicted zscore
Set type: genes predicted for the term from their co-expression with genes already linked to it

Genes (200):
coh-1, cdh-4, atf-2, ifa-3, lrch-1, cfz-2, dsh-1, cnt-2, T05A7.11, pqn-65, C06A6.2, cdh-9, sdn-1, ttyh-1, pat-9, let-526, vab-3, agr-1, bbs-9, cdc-25.2, ZK287.1, pat-3, myrf-2, F53B3.5, ceh-20,
nlr-1, osg-1, cbp-1, del-2, K02E7.5, hmg-1.2, W04A8.4, ZK822.1, C17E4.20, mec-8, inx-3, abl-1, F46H5.4, dpy-21, set-19, syd-9, dmd-4, ZK512.1, rhgf-2, F11D5.1, syd-2, ldb-1, gldi-4, F47G4.4, aat-3,
tsp-21, chd-7, sto-1, C56G2.4, bath-38, tag-275, twk-11, pha-4, gei-4, R02D5.1, ptr-25, mig-13, fmi-1, hlh-2, sor-1, grdn-1, alr-1, ccep-290, nhr-194, madd-2, K01A2.3, hlb-1, unc-70, sfrp-1, F48E3.9,
T04F8.9, C44H9.7, F59B2.9, crb-1, set-20, cdh-3, F28H6.4, nab-1, dlg-1, igcm-3, wts-1, ceh-58, C03A3.1, chts-1, F14B4.1, dex-1, faxc-1, mbk-1, EEED8.15, igcm-4, fbxc-40, wdr-60, tsp-17, baz-2, ncx-3,
ebax-1, eri-12, sup-37, R07E5.17, F10G8.8, arrd-4, swsn-4, bet-2, sax-3, Y110A2AL.4, ced-11, dpy-22, lron-11, nphp-1, F26E4.7, rgs-5, cutl-28, col-121, jmjd-3.1, ces-1, gei-13, C06B8.7, egl-46, rig-1, C08G9.2,
cam-1, rga-2, pqn-73, F59B2.8, ptp-3, H28G03.2, tol-1, F20C5.6, ncam-1, plx-2, F52G3.1, mps-2, Y71A12B.18, vav-1, twf-2, scpl-3, alg-2, gogo-1, egl-30, mig-38, D2005.6, fbxb-88, ttbk-7, C05E11.3, lgl-1,
rabr-1, C08F1.11, ten-1, K09F5.6, T26C12.3, ztf-6, C11H1.7, eyg-1, C04A11.2, dpy-27, epg-7, ttx-1, T20F5.4, toca-1, W03G11.4, ddr-2, unc-6, magi-1, dmd-5, T09B4.5, pkn-1, T20F10.2, dyf-1, spig-12, daf-3,
F13E9.11, chd-3, spc-1, mig-10, rig-5, hbl-1, lim-7, dma-1, hmr-1, mel-11, noca-1, unc-3, mab-20, C52B9.8, syg-2, zag-1, nhr-56, sdc-1, tag-278, C35E7.4, tbx-2, daf-19, lsy-2, ceh-22, miz-1

Set: striated muscle cell differentiation (GO:0051146)
